Organism: Homo sapiens
Source: KEA3, ARCHS4.coexp library
Content: genes co-expressed with the kinase across public RNA-seq samples

Co-expressed genes (300):
ZNF385A, GUCA1A, ODF1, AVP, KLF17P1, GUCA1C, RPL7AP13, KRTAP6-2, SPANXN5, CABS1, NUP210P1, MPP4, BPIFB9P, H1-7, CST8, PRR30, LRIT1, GNAT2, SLC24A1, PLCD4, DDX11L5, FMN1, VSX2, MMP21, USP6,
FAM187B, NDUFB4P2, THAP12P6, PCBP3, TNP1, DUX4L45, SLC1A7, NPVF, NT5DC4, GOLGA6C, CCDC188, IMPG1, CACNA1F, RTBDN, RNF151, ZP3RP, GNB3, H2ACP1, OR51N1P, GOLGA8T, CLUL1, RHO, RPL23AP44, PCMTD1P3, TRIM42,
UBQLNL, CIMAP1D, H2AP, MROH5, GRM6, FAM90A18, NPIPB3, CPLX3, IGHVII-62-1, GARIN6, PRNT, HCN1, FNDC8, TMEM191C, TXNDC2, FAM186A, NRL, FSCB, CALR3, RPL39P, TBC1D28, LRIT2, PVALEF, SPEM1, GTSF1L,
ZFC3H1, TSSK1B, SPATA3, RS1, EDDM3DP, GOLGA6L5P, CRX, FAM90A19, RASGEF1A, CABP2, ANO2, FAM167B, MYO7A, TGM7, CCDC196, TPM3P6, AKAP4, RPL12P2, PDE6G, SSPOP, TPD52L3, REXO1L2P, SOX30, MC1R, ESRRB,
SPATA31F1, RPL35AP4, ZNF736P6Y, KCNV2, ARHGAP23P1, OR2H1, CNGB1, ZNF177, PPIAL4G, OR56A1, BPIFA3, MAK, TSSK6, ABCD1P3, ATP6V0D2, IGHVIII-76-1, SAMD7, NKPD1, GARIN5B, OPN1LW, PPP1R2C, PROM1, TBC1D3P1, GUCY2F, SPATA19,
CTBP2P4, PRPH2, RP1L1, GTF2IP12, GARIN1B, GOLGA8F, SV2B, RAX2, TYSND1, TBC1D3I, PDC, GUCA1B, SLC2AXP1, SPATA31A3, GOLGA8O, TSLIG3C, GOLGA6D, TBC1D3B, CNGA1, IMPG2, KIF2B, RDH8, DRICH1, CABYR, OR7E156P,
DUSP5P2, NXNP1, AGAP10P, OPN1MW2, ALMS1, ABCG4, ATP5F1AP8, DNM1P17, RIMS2, TULP1, LRRC37A9P, RBP3, S100A11P1, RPS15AP34, FAM53A, TTLL2, SPATA31C2, CABP5, RLBP1, FAM169A, SPATA31D5P, SPATA31F2P, RD3, NEU2, NKX2-3,
GOLGA6B, SLC26A10P, DNAJC4, GNGT1, ST6GALNAC2, AIPL1, ARL9, SPATA31A1, KCNB1, ARR3, SUN5, ZCCHC13, OPN1MW, FAM90A9, GOLGA6L2, RCVRN, GOLGA8Q, TMEM191A, ANKRD33, FRMPD1, ACSBG2, VN1R32P, PLD4, SPATA31A5, CT47A12,
ABCA4, TMEM215, RPS26P21, PLCH2, DCBLD1, GRK1, CDHR1, SPTBN5, RGS22, UGT2A2, STPG3, HMGB3P23, SMU1, GOLGA2P6, TPPP2, TBC1D26, DNAJB8, H2BC16P, ROM1, LRRC37A3, CPLX4, SPATA31E1, SPANXN1, SRRM5, TPST2P1,
TBC1D29P, GOLGA6A, LRTM3, GNAT1, RP1, PRCD, PCSK4, NPIPB4, TBC1D3P2, IRF8, CCDC185, HOMER2P2, SMCP, NSUN4, NSRP1P1, BMP6P1, TSKS, LRRC37A6P, SPATA31D1, GTF2IP20, GOLGA8G, GIGYF2, CROCCP1, RGS9BP, SAG,
RPL23AP32, BLM, ADAM6, TCP11, SMKR1, HSFY1P1, RRH, CFAP144P1, USH2A, PCMTD1P2, PRM1, ATP5MGP6, GOLGA6L22, PRM3, OR5BA1P, CAMSAP1, RBMXL3, TSSK2, PDE6A, UBQLN3, ZNF215, SPZ1, ACTL7B, RDH12, TBC1D3G,
DEFB119, PDE6H, NPIPB5, TTLL8, SPRED3, PDE6B, SPATA31C1, OR5BE1P, GOLGA6L10, GARIN3, ZNF646P1, UNC119, SALL4P6, GOLGA6L7, MS4A14, GOLGA8R, GOLGA1, DUSP21, SPATA12, DDAH2, PRSS37, DRD4, SPPL2C, CTAGE1, MYLKP1

Kinase: GUCY2D (guanylate cyclase 2D, retinal)
